Organism: Mus musculus
Source: miEAA, GO Annotations indirect mature

microRNAs (6):
- mmu-miR-362-5p
- mmu-miR-9-5p
- mmu-miR-875-3p
- mmu-miR-145a-5p
- mmu-miR-26a-5p
- mmu-miR-17-5p

microRNA set: neural plate anterior/posterior regionalization (GO:0021999)
